microRNA set: GO0004558 alpha glucosidase activity
Species: Homo sapiens
Database: miEAA, miRWalk GO mature

microRNAs (1):
hsa-miR-26b-5p
